# abolished mitochondrion inheritance during vegetative growth

Organism: Schizosaccharomyces pombe
Source: PomBase single-locus phenotype annotations

A cellular process phenotype observed in the vegetative growth phase of the life cycle in which mitochondrion inheritance is abolished, resulting in the formation of a daughter cell that lacks mitochondria.

Genes whose perturbation gives this phenotype (2):
- dnm1 (dynamin-related GTPase Dnm1): dnm1delta (deletion, microscopy) PMID:36633091
- mmb1 (mitochondrial microtubule binder Mmb1): mmb1delta (deletion, microscopy) PMID:21856157; mmb1delta (deletion, microscopy) PMID:36633091

Identifier: FYPO:0000907
Synonyms: mitochondrion inheritance abolished during vegetative growth
Parent terms: is a abnormal mitochondrion inheritance during vegetative growth
